GO term: cobalt ion transport
Species: Pseudomonas aeruginosa PAO1
Database: Gene Ontology annotations
Description: The directed movement of cobalt (Co2+) ions into, out of or within a cell, or between cells, by means of some agent such as a transporter or pore.
Identifier: GO:0006824
Synonyms: cobalt transport
Parent terms: is a transition metal ion transport; is a monoatomic cation transmembrane transport
Aspect: biological process
Evidence codes: IEA electronic annotation

Genes annotated directly (2):
- corA (magnesium/cobalt transporter): involved in, IEA
- PA1873 (hypothetical protein): involved in, IEA
